# GOBP_CORTISOL_METABOLIC_PROCESS

Organism: Mus musculus
Source: MSigDB 2026.2.Mm, GO biological process

cortisol metabolic process

Members (15):
Hsd11b2, Cyp11b1, Rest, Cyp17a1, Dkk3, Dgkq, Hsd3b1, H6pd, Cacna1h, Bmp5, Wnt4, Cyp11b2, Cyp21a1, Cyp11a1, Bmp2

Exact source: GO:0034650
